# TPM4

Organism: Homo sapiens
Source: miEAA, NPInter mature

microRNAs (30):
- hsa-miR-339-3p
- hsa-miR-1270
- hsa-miR-518c-3p
- hsa-miR-3190-5p
- hsa-miR-4320
- hsa-miR-3154
- hsa-miR-320c
- hsa-miR-188-3p
- hsa-miR-1253
- hsa-miR-760
- hsa-miR-4429
- hsa-miR-10b-3p
- hsa-miR-320b
- hsa-miR-665
- hsa-miR-613
- hsa-miR-10a-3p
- hsa-miR-551a
- hsa-miR-1910-5p
- hsa-miR-223-3p
- hsa-miR-617
- hsa-miR-605-5p
- hsa-miR-125a-3p
- hsa-miR-432-3p
- hsa-miR-339-5p
- hsa-miR-490-3p
- hsa-miR-323b-3p
- hsa-miR-138-2-3p
- hsa-miR-9-5p
- hsa-miR-28-3p
- hsa-miR-320d
